Autism risk genes, SFARI score 1
Homo sapiens, SFARI Gene

Genes (245):
- ABCE1: rare single gene mutation; 5 reports
- ACTB (actin beta): rare single gene mutation, syndromic; 12 reports
- ADNP (activity dependent neuroprotector homeobox): rare single gene mutation, syndromic, functional; 101 reports
- ADSL: rare single gene mutation, syndromic; 9 reports
- AFF2: rare single gene mutation, syndromic; 25 reports
- AHDC1: rare single gene mutation, syndromic; 35 reports
- ALDH5A1: rare single gene mutation, syndromic, functional; 22 reports
- ANK2: rare single gene mutation, functional; 44 reports
- ANK3: rare single gene mutation, genetic association, functional; 40 reports
- ANKRD11: rare single gene mutation, syndromic, functional; 90 reports
- ANP32A: rare single gene mutation, functional; 5 reports
- AP2S1: rare single gene mutation, functional; 5 reports
- ARF3: rare single gene mutation, syndromic; 6 reports
- ARHGEF9: rare single gene mutation, syndromic; 23 reports
- ARID1B: rare single gene mutation, syndromic, functional; 104 reports
- ARX: rare single gene mutation, syndromic; 28 reports
- ASH1L: rare single gene mutation, syndromic, genetic association, functional; 52 reports
- ASTN1: rare single gene mutation; 6 reports
- ASXL3 (ASXL transcriptional regulator 3): rare single gene mutation, syndromic; 65 reports
- ATRX: rare single gene mutation, syndromic, functional; 44 reports
- AUTS2: rare single gene mutation, syndromic, genetic association, functional; 82 reports
- BAZ2B: rare single gene mutation; 10 reports
- BCKDK: rare single gene mutation; 10 reports
- BCL11A: rare single gene mutation, syndromic, genetic association, functional; 34 reports
- BRAF (B-Raf proto-oncogene, serine/threonine kinase): rare single gene mutation, syndromic; 23 reports
- BRSK2: rare single gene mutation, syndromic, functional; 17 reports
- CACNA1A: rare single gene mutation, syndromic, genetic association, functional; 52 reports
- CACNA1C: rare single gene mutation, syndromic, genetic association, functional; 68 reports
- CACNA1E (calcium voltage-gated channel subunit alpha1 E): rare single gene mutation; 25 reports
- CACNA2D3: rare single gene mutation, functional; 17 reports
- CAMK2A: rare single gene mutation, syndromic, genetic association, functional; 16 reports
- CAMTA2: rare single gene mutation, syndromic; 3 reports
- CAPRIN1: rare single gene mutation, syndromic, functional; 7 reports
- CASK: rare single gene mutation, syndromic, functional; 32 reports
- CASZ1: rare single gene mutation; 10 reports
- CDKL5: rare single gene mutation, syndromic, functional; 67 reports
- CELF4: rare single gene mutation, functional; 16 reports
- CHAMP1: rare single gene mutation, syndromic, functional; 20 reports
- CHD2: rare single gene mutation, syndromic, functional; 95 reports
- CHD3: rare single gene mutation, syndromic; 28 reports
- CHD7: rare single gene mutation, syndromic, functional; 55 reports
- CHD8: rare single gene mutation, syndromic, functional; 138 reports
- CIC (capicua transcriptional repressor): rare single gene mutation, syndromic, functional; 20 reports
- CNOT3: rare single gene mutation, syndromic; 27 reports
- CORO1A (coronin 1A): rare single gene mutation; 3 reports
- CPSF7: rare single gene mutation; 8 reports
- CREBBP: rare single gene mutation, syndromic, genetic association; 49 reports
- CSDE1: rare single gene mutation, syndromic, functional; 10 reports
- CSNK2A1: rare single gene mutation, syndromic, functional; 22 reports
- CTCF: rare single gene mutation, syndromic, functional; 29 reports
- CTNNB1: rare single gene mutation, syndromic; 48 reports
- CUL3: rare single gene mutation, syndromic, genetic association, functional; 43 reports
- DDX3X: rare single gene mutation, syndromic, functional; 67 reports
- DEAF1: rare single gene mutation, syndromic, functional; 44 reports
- DHCR7: rare single gene mutation, syndromic, functional; 22 reports
- DIP2A: rare single gene mutation, functional; 15 reports
- DLG4: rare single gene mutation, syndromic, functional; 26 reports
- DMPK: rare single gene mutation, syndromic, functional; 14 reports
- DNMT3A (DNA methyltransferase 3 alpha): rare single gene mutation, syndromic, genetic association, functional; 39 reports
- DPYSL2: rare single gene mutation, syndromic, genetic association, functional; 17 reports
- DSCAM: rare single gene mutation, genetic association, functional; 24 reports
- DYNC1H1: rare single gene mutation, syndromic, functional; 42 reports
- DYRK1A: rare single gene mutation, syndromic, functional; 97 reports
- EBF3 (EBF transcription factor 3): rare single gene mutation, syndromic, functional; 28 reports
- EHMT1: rare single gene mutation, syndromic, functional; 49 reports
- EIF3G: rare single gene mutation; 5 reports
- ELAVL3: rare single gene mutation; 6 reports
- EP300: rare single gene mutation, syndromic; 35 reports
- FMR1 (fragile X messenger ribonucleoprotein 1): rare single gene mutation, syndromic, genetic association, functional; 78 reports
- FOXG1: rare single gene mutation, syndromic, genetic association, functional; 68 reports
- FOXP1 (forkhead box P1): rare single gene mutation, syndromic, genetic association, functional; 92 reports
- FOXP2: rare single gene mutation, genetic association, functional; 61 reports
- GABRB2: rare single gene mutation; 7 reports
- GABRB3: rare single gene mutation, genetic association, functional; 53 reports
- GFAP (glial fibrillary acidic protein): rare single gene mutation; 2 reports
- GIGYF1: rare single gene mutation; 22 reports
- GIGYF2: rare single gene mutation; 10 reports
- GNAI1: rare single gene mutation, syndromic; 7 reports
- GRIA2 (glutamate ionotropic receptor AMPA type subunit 2): rare single gene mutation; 17 reports
- GRIN1: rare single gene mutation, syndromic, functional; 36 reports
- GRIN2A: rare single gene mutation, syndromic, genetic association, functional; 77 reports
- GRIN2B: rare single gene mutation, syndromic, genetic association, functional; 98 reports
- HDLBP: rare single gene mutation; 7 reports
- HECTD4: rare single gene mutation, syndromic; 13 reports
- HIVEP2 (HIVEP zinc finger 2): rare single gene mutation, syndromic, functional; 18 reports
- HNRNPH2: rare single gene mutation, syndromic; 22 reports
- HNRNPU: rare single gene mutation, syndromic, functional; 42 reports
- HRAS: rare single gene mutation, syndromic, genetic association; 13 reports
- IQSEC2 (IQ motif and Sec7 domain ArfGEF 2): rare single gene mutation, syndromic, functional; 61 reports
- IRF2BPL: rare single gene mutation, syndromic; 20 reports
- KANSL1: rare single gene mutation, syndromic, functional; 13 reports
- KATNAL2 (katanin catalytic subunit A1 like 2): rare single gene mutation, functional; 19 reports
- KCNB1: rare single gene mutation, syndromic, genetic association, functional; 34 reports
- KCNQ2: rare single gene mutation, syndromic, genetic association, functional; 70 reports
- KCNQ3: rare single gene mutation, genetic association, functional; 22 reports
- KDM2B: rare single gene mutation, syndromic, functional; 15 reports
- KDM3B: rare single gene mutation, syndromic; 7 reports
- KDM5B: rare single gene mutation, syndromic, functional; 30 reports
- KDM5C: rare single gene mutation, syndromic, functional; 55 reports
- KDM6B: rare single gene mutation, syndromic, functional; 31 reports
- KIAA0232: rare single gene mutation; 4 reports
- KLHL20: rare single gene mutation, syndromic, functional; 5 reports
- KMT2A: rare single gene mutation, syndromic, functional; 57 reports
- KMT2C (lysine methyltransferase 2C): rare single gene mutation, syndromic, functional; 52 reports
- KMT2E: rare single gene mutation, syndromic, genetic association, functional; 26 reports
- KMT5B: rare single gene mutation, syndromic, functional; 34 reports
- LDB1: rare single gene mutation; 4 reports
- LRRC4C: rare single gene mutation; 4 reports
- LZTR1: rare single gene mutation, syndromic; 22 reports
- MAGEC3: rare single gene mutation; 6 reports
- MAGEL2: rare single gene mutation, syndromic, functional; 31 reports
- MAP1A: rare single gene mutation; 4 reports
- MBD5: rare single gene mutation, syndromic, functional; 50 reports
- MBOAT7 (membrane bound acylglycerophosphatidylinositol O-acyltransferase MBOAT7): rare single gene mutation, syndromic, functional; 24 reports
- MECP2: rare single gene mutation, syndromic, functional; 160 reports
- MED13: rare single gene mutation, syndromic, functional; 24 reports
- MED13L: rare single gene mutation, syndromic, functional; 61 reports
- MEF2C: rare single gene mutation, syndromic, genetic association, functional; 62 reports
- MEIS2: rare single gene mutation, syndromic; 15 reports
- MKX: rare single gene mutation; 4 reports
- MSL3: rare single gene mutation, syndromic; 9 reports
- MTOR: rare single gene mutation, syndromic, functional; 37 reports
- MYCBP2: rare single gene mutation, syndromic; 13 reports
- MYT1L: rare single gene mutation, syndromic, genetic association, functional; 47 reports
- NAA15: rare single gene mutation, syndromic; 33 reports
- NACC1: rare single gene mutation, syndromic; 12 reports
- NBEA: rare single gene mutation, syndromic, functional; 30 reports
- NCKAP1 (NCK associated protein 1): rare single gene mutation, syndromic; 20 reports
- NCOA1: rare single gene mutation; 4 reports
- NEXMIF (neurite extension and migration factor): rare single gene mutation, syndromic, functional; 41 reports
- NF1: rare single gene mutation, syndromic, genetic association, functional; 48 reports
- NIPBL: rare single gene mutation, syndromic; 23 reports
- NLGN2: rare single gene mutation, functional; 18 reports
- NLGN3: rare single gene mutation, genetic association, functional; 60 reports
- NLGN4X (neuroligin 4 X-linked): rare single gene mutation, syndromic, genetic association, functional; 45 reports
- NR3C2: rare single gene mutation, syndromic; 12 reports
- NR4A2: rare single gene mutation, syndromic, functional; 20 reports
- NRXN1 (neurexin 1): rare single gene mutation, syndromic, genetic association, functional; 125 reports
- NRXN2: rare single gene mutation, syndromic, genetic association, functional; 19 reports
- NRXN3: rare single gene mutation, genetic association, functional; 31 reports
- NSD1: rare single gene mutation, syndromic, functional; 41 reports
- NUP155: rare single gene mutation; 5 reports
- PACS1: rare single gene mutation, syndromic, functional; 21 reports
- PAH: rare single gene mutation, syndromic; 13 reports
- PAX5: rare single gene mutation; 10 reports
- PCCB: rare single gene mutation, syndromic; 12 reports
- PCDH19: rare single gene mutation, syndromic, genetic association, functional; 72 reports
- PHF12: rare single gene mutation; 5 reports
- PHF2: rare single gene mutation; 8 reports
- PHF21A: rare single gene mutation, syndromic, functional; 23 reports
- PHF3: rare single gene mutation; 6 reports
- PHIP: rare single gene mutation, syndromic; 31 reports
- POGZ: rare single gene mutation, syndromic, genetic association, functional; 77 reports
- POMGNT1: rare single gene mutation, syndromic; 10 reports
- PPP1R9B: rare single gene mutation; 6 reports
- PPP2R5D: rare single gene mutation, syndromic, functional; 45 reports
- PPP5C: rare single gene mutation; 3 reports
- PRMT9: rare single gene mutation, syndromic; 4 reports
- PRR12: rare single gene mutation, syndromic, functional; 11 reports
- PRR14L: rare single gene mutation; 6 reports
- PSMD11: rare single gene mutation, syndromic; 3 reports
- PSMD12: rare single gene mutation, syndromic; 7 reports
- PSMD6: rare single gene mutation; 3 reports
- PTCHD1: rare single gene mutation, genetic association, functional; 24 reports
- PTEN: rare single gene mutation, syndromic, genetic association, functional; 131 reports
- PTK7: rare single gene mutation; 9 reports
- PTPN11: rare single gene mutation, syndromic, functional; 33 reports
- RAI1: rare single gene mutation, syndromic, genetic association, functional; 42 reports
- RALGAPB: rare single gene mutation, functional; 7 reports
- RELN: rare single gene mutation, syndromic, genetic association, functional; 67 reports
- RERE: rare single gene mutation, syndromic, genetic association, functional; 22 reports
- RFX3: rare single gene mutation, syndromic, functional; 13 reports
- RIMS1: rare single gene mutation, genetic association, functional; 14 reports
- RNU2-2 (RNA, U2 small nuclear 2): syndromic; 3 reports
- RNU4-2: syndromic; 21 reports
- RNU5B-1: syndromic; 2 reports
- RORB: rare single gene mutation, syndromic, functional; 16 reports
- RUNX1T1: rare single gene mutation, syndromic; 4 reports
- SATB1 (SATB homeobox 1): rare single gene mutation, syndromic, functional; 6 reports
- SATB2: rare single gene mutation, syndromic, genetic association, functional; 55 reports
- SCN1A: rare single gene mutation, syndromic, genetic association, functional; 116 reports
- SCN2A: rare single gene mutation, syndromic, functional; 163 reports
- SCN8A: rare single gene mutation, syndromic, functional; 69 reports
- SETBP1: rare single gene mutation, syndromic, functional; 42 reports
- SETD1A: rare single gene mutation, syndromic, genetic association, functional; 19 reports
- SETD2: rare single gene mutation, syndromic; 32 reports
- SETD5: rare single gene mutation, syndromic, functional; 53 reports
- SF1: rare single gene mutation, syndromic; 2 reports
- SHANK2: rare single gene mutation, syndromic, genetic association, functional; 63 reports
- SHANK3: rare single gene mutation, syndromic, genetic association, functional; 195 reports
- SIN3A: rare single gene mutation, syndromic, functional; 19 reports
- SKI: rare single gene mutation, syndromic; 9 reports
- SLC6A1: rare single gene mutation, syndromic, genetic association; 67 reports
- SLC9A6: rare single gene mutation, syndromic, functional; 24 reports
- SMARCA1: rare single gene mutation, syndromic; 5 reports
- SMARCA2: rare single gene mutation, syndromic, genetic association; 32 reports
- SMARCA4: rare single gene mutation, syndromic, functional; 27 reports
- SMARCC2: rare single gene mutation, syndromic, functional; 23 reports
- SON: rare single gene mutation, syndromic, functional; 29 reports
- SOS2: rare single gene mutation, syndromic, genetic association; 7 reports
- SOX5: rare single gene mutation, syndromic, genetic association; 27 reports
- SPAST: rare single gene mutation, syndromic; 19 reports
- SRCAP: rare single gene mutation, syndromic, functional; 21 reports
- SRPRA (SRP receptor subunit alpha): rare single gene mutation; 3 reports
- STXBP1: rare single gene mutation, syndromic, functional; 85 reports
- SYN1: rare single gene mutation, functional; 32 reports
- SYNGAP1: rare single gene mutation, syndromic, functional; 129 reports
- TANC2: rare single gene mutation, syndromic, functional; 21 reports
- TAOK1 (TAO kinase 1): rare single gene mutation, syndromic, functional; 14 reports
- TBCEL: rare single gene mutation; 3 reports
- TBCK: rare single gene mutation, syndromic; 6 reports
- TBL1XR1: rare single gene mutation, syndromic, functional; 35 reports
- TBR1: rare single gene mutation, syndromic, genetic association, functional; 51 reports
- TCF20: rare single gene mutation, syndromic, functional; 36 reports
- TCF4 (transcription factor 4): rare single gene mutation, syndromic, genetic association, functional; 82 reports
- TCF7L2: rare single gene mutation, syndromic, functional; 14 reports
- TEK: rare single gene mutation; 4 reports
- TLE3 (TLE family member 3, transcriptional corepressor): rare single gene mutation; 6 reports
- TLK2: rare single gene mutation, syndromic; 27 reports
- TM9SF4: rare single gene mutation; 5 reports
- TRAF7: rare single gene mutation, syndromic; 11 reports
- TRIM23: rare single gene mutation; 8 reports
- TRIO: rare single gene mutation, syndromic, genetic association, functional; 60 reports
- TRIP12: rare single gene mutation, syndromic; 49 reports
- TRRAP: rare single gene mutation, syndromic, functional; 22 reports
- TSC1: rare single gene mutation, syndromic, functional; 41 reports
- TSC2: rare single gene mutation, syndromic, genetic association, functional; 71 reports
- TSHZ1: rare single gene mutation, syndromic; 6 reports
- TSHZ3: rare single gene mutation, functional; 8 reports
- UBAP2L: rare single gene mutation, syndromic; 5 reports
- UBE3A: rare single gene mutation, syndromic, genetic association, functional; 58 reports
- UBR1: rare single gene mutation; 5 reports
- UPF3B: rare single gene mutation, syndromic; 20 reports
- USP9X: rare single gene mutation, syndromic, functional; 22 reports
- VEZF1: rare single gene mutation; 3 reports
- VPS13B: rare single gene mutation, syndromic, genetic association, functional; 34 reports
- WAC: rare single gene mutation, syndromic; 34 reports
- WDFY3: rare single gene mutation, syndromic, functional; 28 reports
- YY1: rare single gene mutation, syndromic, functional; 12 reports
- ZBTB20: rare single gene mutation, syndromic, functional; 33 reports
- ZBTB21: rare single gene mutation; 4 reports
- ZMYND8: rare single gene mutation, syndromic; 9 reports
- ZNF292: rare single gene mutation, syndromic, functional; 16 reports
- ZNF462: rare single gene mutation, syndromic, functional; 20 reports
- ZNF865: rare single gene mutation, syndromic; 5 reports
